# Acute myeloid leukemia childhood

Organism: Homo sapiens
Source: Enrichr library Rare Diseases AutoRIF ARCHS4 Predictions
Set type: genes associated with a disease
Resource: https://amp.pharm.mssm.edu/geneshot/

Genes (200):
TLN1, LDB1, HIRA, SART1, USP19, ISY1-RAB43, TCIRG1, SRRM2, MAN2B1, XPO6, GNAI2, RASSF5, NADK, CHST11, NUP153, ADCY7, PIK3CG, CNOT1, ABCA7, PLCB2, UBTF, NCKAP1L, MCL1, RAPGEF1, RASAL3,
WAS, EML3, CORO1A, DNM2, CLASRP, IKZF1, BTK, DENND4B, NOP53, RELT, DCAF15, U2AF2, LCP1, HDAC7, GMIP, KHNYN, LENG8, CARMIL2, ARHGEF1, CTDSP1, FMNL1, ABCC1, ATP2A3, ARHGAP45, SBNO2,
OGFR, PPP1R18, TBC1D2B, KDM5C, PRKCD, LAPTM5, GRK6, PARVG, TRAPPC14, CRTC2, SIPA1, NBEAL2, HNRNPUL1, GPSM3, TMC8, TTC7A, TYK2, THEMIS2, GRK2, ARHGEF2, STAT5B, HTT, XAB2, AP5B1, GAK,
SASH3, ACTR2, SYK, PTK2B, KLF13, FBRS, STAT6, UNC13D, SMCR8, DOCK8, ADAR, VASP, DDX17, NLRC5, TRRAP, STK40, MLLT6, LRCH4, RAVER1, MEF2D, SMAP2, GATAD2A, NRROS, ARHGAP4, AKNA,
TRIM25, TATDN2, DIAPH1, CMTR1, ELF4, TMC6, EFHD2, RAB35, ZNF710, SP1, TGFB1, DOCK2, ARHGAP27, PACS1, ADGRE5, PRMT2IP, ACIN1, NOP9, ARHGAP30, MED12, WDTC1, FAM53B, POM121, KDM3B, RIN3,
CSNK1G2, CCDC88B, CSF2RB, RPS6KA1, ATXN2L, SYMPK, SBF1, UBR4, IL17RA, SPN, LYN, PPP6R1, PHRF1, RNF169, ARHGEF18, CCDC88C, APBB1IP, MSN, WDR81, SUPT6H, ZNF865, EHBP1L1, PPP1R9B, LGALS9, ANAPC2,
CNOT3, SH3BP1, KMT2B, HLA-B, PIK3CD, ARAP1, STAT5A, MAPKAPK2, CYTH1, KDM2A, REXO1, ATXN7L3, INPP5D, TEP1, PREX1, WIPF1, TRAPPC10, STXBP2, MYO9B, SRCAP, DOK3, SHKBP1, HNRNPL, MAP3K3, PRRC2A,
SF1, SETD1B, AKAP17A, NUP210, CPSF7, ZNF592, UPF1, PRR12, CSK, RASGRP2, ARRB2, BAZ2A, PTPN6, SEPTIN9, DOCK11, HCFC1, SUN2, RP11-488L18.4, HCLS1, TFEB, TMEM259, PSD4, MYO1G, PBX2, TRABD
